L-serine metabolic process (GO:0006563)
Caenorhabditis elegans, WormEnrichr library Coexpression Predicted GO Biological Process 2018

Set type: genes predicted for the term from their co-expression with genes already linked to it

Genes (200):
gskl-2, hrg-7, ctsa-2, abhd-3.2, spl-1, ttbk-2.1, ant-1.3, C14A4.13, pcp-3, K07A3.3, F07A11.5, kin-21, kin-26, B0524.2, cpr-5, let-754, F59A6.4, T06C10.3, mrp-3, gst-42, gst-10, ZK354.2, F53C3.1, acdh-8, tdo-2,
C06A8.6, C50F4.10, gsp-3, bas-1, gpd-2, mxl-3, tag-191, apy-1, scrm-6, F09E5.3, ech-7, Y92H12A.2, C02G6.2, F36H12.9, elo-6, T25B9.5, his-70, AC3.5, C38H2.2, ttbk-8.1, spe-17, dpy-5, snf-2, T19D12.5, kin-5,
aman-3, B0218.5, ZK945.8, haf-9, spe-10, C09D4.3, oatr-1, C18H7.4, fis-1, F59A3.8, ndus-8, T05E7.1, F32B4.2, moe-3, Y7A5A.1, rnh-1.1, ZC581.2, nspg-6, F33D11.7, M7.7, acaa-2, cdc-25.4, nhx-8, dhcr-24, asg-2,
zipt-2.1, frk-1, pcp-4, R11E3.1, asb-2, F32H5.1, sqt-1, gcp-2.1, ZC581.7, dao-3, wht-5, M05D6.1, pcp-2, hpd-1, R102.4, spe-4, ech-5, Y69E1A.3, dnj-7, dhhc-12, alg-3, ile-2, acox-1.2, ttbk-2.2, cpb-2,
scrm-7, haf-4, tag-344, C27A7.5, C45E5.1, vha-20, aagr-1, spe-21, strt-10, Y43C5B.2, alg-4, R07E3.1, dpy-18, kmo-1, dpyd-1, csq-1, C14H10.3, got-1.2, W02B12.12, spe-15, K06H7.8, scrm-5, spe-8, T05A7.6, nkb-2,
T15B12.2, ctsa-4.1, gstk-1, C25A8.5, Y38F2AR.12, lon-3, C01B10.3, Y38H8A.4, cdr-2, rhr-1, slc-36.2, aat-6, ZK970.8, R13H9.6, ttbk-8.2, T11F8.4, haao-1, gba-1, T25B9.4, gsto-1, C55C3.4, ftn-2, mans-2, T09B4.7, inx-16,
F56F10.1, R09F10.1, cpz-2, C05C12.1, elo-9, bre-1, ZK622.1, gas-1, C28A5.6, C27D8.1, gta-1, C55B7.10, ctl-1, T21G5.1, elo-2, C35E7.10, wht-8, gcy-12, wht-4, fat-6, K09B11.5, amt-4, slc-17.5, pck-3, nduf-9,
C49C8.1, F37A4.5, acox-1.6, mppa-1, K09E4.1, kynu-1, T16G12.1, cth-2, ant-1.4, Y116A8C.24, Y62E10A.13, tmem-135, phy-2, T05F1.8, K11C4.1, daf-22, kin-24, pgp-3, R11F4.1, gob-1, B0207.7, dhs-28, acox-1.4, C27D6.11, aldo-1
